# Decreased circulating beta-2-microglobulin concentration

Organism: Homo sapiens
Source: Human Phenotype Ontology gene annotations

The concentration of beta-2-microglobulin in the blood circulation is below the lower limit of normal.

Genes with this phenotype in their diseases (5):
- RFX5 (regulatory factor X5): Immunodeficiency by defective expression of MHC class II (ORPHA:572, frequent)
- B2M (beta-2-microglobulin): hypoproteinemia, hypercatabolic (OMIM:241600, 4/4)
- CIITA (class II major histocompatibility complex transactivator): Immunodeficiency by defective expression of MHC class II (ORPHA:572, frequent)
- RFXAP (regulatory factor X associated protein): Immunodeficiency by defective expression of MHC class II (ORPHA:572, frequent)
- RFXANK (regulatory factor X associated ankyrin containing protein): Immunodeficiency by defective expression of MHC class II (ORPHA:572, frequent)

Identifier: HP:0025347
Synonyms: Decreased beta-2-microglobulin concentration; Decreased beta-2-microglobulin level; Decreased beta-2-microglobulin level in blood; Reduced beta-2-microglobulin concentration; Reduced beta-2-microglobulin level; Reduced beta-2-microglobulin level in blood
Parent terms: is a Abnormal circulating beta-2-microglobulin concentration
